microRNA set: protein maturation by iron-sulfur cluster transfer
Species: Homo sapiens
Database: miEAA, miRPathDB GO Biological process mature

microRNAs (3):
hsa-miR-29c-3p hsa-miR-29a-3p hsa-miR-29b-3p
